# nevus sebaceous

Organism: Homo sapiens
Source: Harmonizome dataset HPO Gene-Disease Associations
Set type: phenotype
Association: gene-phenotype associations by mapping disease genes to disease phenotypes
Measurement: association by data aggregation

A congenital, hairless plaque consisting of overgrown epidermis, sebaceous glands, hair follicles, apocrine glands and connective tissue. They are a variant of epidermal naevi. Sebaceous naevi most often appear on the scalp, but they may also arise on the face, neck or forehead. At birth, a sevaceous nevus typically appears as a solitary, smooth, yellow-orange hairless patch. Sebaceous naevi become more pronounced around adolescence, often appearing bumpy, warty or scaly. (Human Phenotype Ontology, HP_0010815)

Genes (2):
- HRAS (HRas proto-oncogene, GTPase)
- KRAS (KRas proto-oncogene, GTPase)

Link: http://compbio.charite.de/hpoweb/showterm?id=HP:0010815
